Organism: Homo sapiens
Source: Orphanet rare diseases and associated genes

Associated genes (2):
- LMBR1 (limb development membrane protein 1): disease-causing germline mutation(s), PMID:24456159
- SHH (sonic hedgehog signaling molecule): disease-causing germline mutation(s)

Disease: Syndactyly type 4
A rare non-syndromic syndactyly characterized by complete bilateral cutaneous fusion of all fingers, frequently associated with polydactyly (usually involving six digits and six metacarpals). Phalanges may fuse as a conglomerate mass of bones. Feet are occasionally affected.
Identifier: ORPHA:93405
Parent terms: is a Non-syndromic syndactyly
